Organism: Homo sapiens
Source: MSigDB 2026.2.Hs, WikiPathways

Members (9):
CYFIP1, FMR1, NIPA1, NIPA2, TUBGCP2, TUBGCP3, TUBGCP4, TUBGCP5, TUBGCP6

Gene list: WP_15Q11_2_COPY_NUMBER_VARIATION_SYNDROME
15q11 2 copy number variation syndrome
Exact source: WP4940
